# 18086899-Table5

Organism: Homo sapiens
Source: Harmonizome dataset GeneSigDB Published Gene Signatures
Set type: PubMedID
Association: gene-PubMedID associations by PubMedID of publication reporting gene signature
Measurement: association by data aggregation

Genes (43):
ARRB1, ATF3, BACH2, BCL2, BCL3, CASP1, CD2, CD28, CD38, CD44, CD5, CTNNA1, CXCR3, FOXP1, GLUL, HAVCR2, HLA-DQA1, HLA-DQB1, IFIT2, IFIT3, IFNG, IL18R1, IL7R, ITGAX, JUN,
LAT2, LGALS3, LYN, MCL1, NCR1, NOTCH2, NUAK1, PARD6G, PLSCR1, PRSS23, PTEN, RHOB, SLC1A4, TNFRSF25, TNFRSF9, TNFSF8, TNS3, ZNRF1

Study: PMID:18086899
Link: http://genesigdb.org/genesigdb/signaturedetail.jsp?signatureId=18086899-Table5
